PTPRD (Homo sapiens): relations recorded in MSigDB transcription factor motif sets

PTPRD has its expression controlled by FOXO1; FOXO4; POU1F1; POU2F1; STAT5A.